Set: TG(24:1(15Z)/22:4(7Z,10Z,13Z,16Z)/20:4(5Z,8Z,11Z,14Z))
Species: Homo sapiens
Database: Harmonizome dataset HMDB Metabolites of Enzymes
Link: http://www.hmdb.ca/metabolites/HMDB52258
Set type: metabolite
Association: protein-metabolite associations by manual literature curation
Measurement: association by literature curation

Genes (34):
- APOA1 (apolipoprotein A1)
- APOA4 (apolipoprotein A4)
- APOA5 (apolipoprotein A5)
- APOB (apolipoprotein B)
- APOC3 (apolipoprotein C3)
- APOE (apolipoprotein E)
- CD36 (CD36 molecule (CD36 blood group))
- CEL (carboxyl ester lipase)
- CES1 (carboxylesterase 1)
- CETP (cholesteryl ester transfer protein)
- CPT1A (carnitine palmitoyltransferase 1A)
- CPT1B (carnitine palmitoyltransferase 1B)
- CPT2 (carnitine palmitoyltransferase 2)
- DGAT1 (diacylglycerol O-acyltransferase 1)
- DGAT2 (diacylglycerol O-acyltransferase 2)
- LIPA (lipase A, lysosomal acid type)
- LIPC (lipase C, hepatic type)
- LIPE (lipase E, hormone sensitive type)
- LIPF (lipase F, gastric type)
- LIPG (lipase G, endothelial type)
- LPL (lipoprotein lipase)
- MGLL (monoglyceride lipase)
- MOGAT1 (monoacylglycerol O-acyltransferase 1)
- MOGAT2 (monoacylglycerol O-acyltransferase 2)
- MOGAT3 (monoacylglycerol O-acyltransferase 3)
- MTTP (microsomal triglyceride transfer protein)
- P4HB (prolyl 4-hydroxylase subunit beta)
- PLB1 (phospholipase B1)
- PNLIP (pancreatic lipase)
- PNLIPRP1 (pancreatic lipase related protein 1)
- PNLIPRP2 (pancreatic lipase related protein 2 (gene/pseudogene))
- PNPLA3 (patatin like domain 3, 1-acylglycerol-3-phosphate O-acyltransferase)
- PNPLA4 (patatin like domain 4, phospholipase and triacylglycerol lipase)
- SLC27A1 (solute carrier family 27 member 1)
